# embryonic body morphogenesis

Organism: Macaca mulatta
Source: Gene Ontology annotations
Aspect: biological process
Evidence codes: IEA electronic annotation

The process in which the anatomical structures of the embryonic soma are generated and organized.

Genes annotated directly (2):
- ZNF281 (zinc finger protein 281): involved in, IEA
- GREM2 (gremlin 2, DAN family BMP antagonist): involved in, IEA

Identifier: GO:0010172
Parent terms: is a body morphogenesis; is a embryonic morphogenesis
